TRIM25 (Homo sapiens): relations recorded in curated interaction databases (part 2 of 3)

TRIM25 interacts with HOMER3 (BioGRID) [PMID 29117863]; HOMEZ (BioGRID) [PMID 29117863]; HOOK2 (BioGRID) [PMID 29117863]; HORMAD2-AS1 (BioGRID) [PMID 29117863]; HOXA10 (BioGRID) [PMID 29117863]; HOXA10-AS (BioGRID) [PMID 29117863]; HOXA4 (BioGRID) [PMID 29117863]; HOXA9 (BioGRID) [PMID 29117863]; HOXC10 (BioGRID) [PMID 29117863]; HP1BP3 (BioGRID) [PMID 29117863]; HPCAL1 (BioGRID) [PMID 29117863]; HPDL (BioGRID) [PMID 29117863]; HPS5 (BioGRID) [PMID 29117863]; HRNR (IntAct) [PMID 22810585]; HS2ST1 (BioGRID) [PMID 29117863]; HS6ST1 (BioGRID) [PMID 29117863]; HSD17B12 (BioGRID) [PMID 29117863]; HSP90AA1 (IntAct/BioGRID) [PMID 22810585, 29117863]; HSP90AA2P (BioGRID) [PMID 29117863]; HSP90AB1 (IntAct/BioGRID) [PMID 22810585, 35831314]; HSP90AB4P (BioGRID) [PMID 29117863]; HSPA12B (BioGRID) [PMID 33961781]; HSPA1A (BioGRID) [PMID 24399297, 29117863]; HSPA1B (BioGRID) [PMID 24399297, 29117863]; HSPA1L (BioGRID) [PMID 24399297].
TRIM25 interacts with HSPA2 (BioGRID) [PMID 29117863, 35831314]; HSPA4 (BioGRID) [PMID 29117863]; HSPA4L (BioGRID) [PMID 29117863]; HSPA5 (BioGRID) [PMID 29117863]; HSPA7 (BioGRID) [PMID 24399297, 29117863]; HSPA8 (BioGRID) [PMID 29117863]; HSPB1 (BioGRID) [PMID 29117863]; HSPD1 (IntAct/BioGRID) [PMID 22810585, 29117863]; HSPD1P11 (BioGRID) [PMID 29117863]; HSPG2 (BioGRID) [PMID 29117863]; HTATIP2 (BioGRID) [PMID 29117863]; HUWE1 (BioGRID) [PMID 29117863]; IARS1 (BioGRID) [PMID 29117863]; IBTK (BioGRID) [PMID 29117863]; ICMT (BioGRID) [PMID 29117863]; IFIH1 (BioGRID) [PMID 30193849]; IFNAR1 (BioGRID) [PMID 29117863]; IFNAR2 (BioGRID) [PMID 35794827]; IFNGR2 (BioGRID) [PMID 29117863]; IFNLR1 (BioGRID) [PMID 36379255]; IGF1R (IntAct/BioGRID) [PMID 25640309, 29117863]; IGF2BP1 (IntAct/BioGRID) [PMID 22810585, 29117863, 33436560]; IGF2BP2 (IntAct/BioGRID) [PMID 22810585, 29117863, 33436560]; IGF2BP3 (IntAct/BioGRID) [PMID 22810585, 29117863, 33436560]; IGF2R (BioGRID) [PMID 29117863].
TRIM25 interacts with IGHV3-49 (BioGRID) [PMID 29117863]; IKZF3 (BioGRID) [PMID 29117863]; IL11 (BioGRID) [PMID 29117863]; IL6ST (BioGRID) [PMID 29117863]; ILF2 (IntAct/BioGRID) [PMID 22810585, 29117863]; ILF3 (IntAct/BioGRID) [PMID 22810585, 23853584, 29117863]; ILK (BioGRID) [PMID 29117863]; ILKAP (BioGRID) [PMID 29117863]; ILRUN (BioGRID) [PMID 29117863]; IMPA2 (BioGRID) [PMID 29117863]; IMPDH2 (BioGRID) [PMID 29117863]; INCENP (BioGRID) [PMID 29117863]; INF2 (BioGRID) [PMID 29117863]; ING5 (BioGRID) [PMID 29117863]; INPPL1 (BioGRID) [PMID 29117863]; INSR (BioGRID) [PMID 29117863]; INTS11 (IntAct/BioGRID) [PMID 23853584, 29117863]; INTS3 (BioGRID) [PMID 29117863]; INTS6 (BioGRID) [PMID 29117863]; INTS6-AS1 (BioGRID) [PMID 29117863]; INTS7 (BioGRID) [PMID 29117863]; IP6K1 (BioGRID) [PMID 29117863]; IP6K2 (BioGRID) [PMID 29117863]; IPO11 (BioGRID) [PMID 29117863]; IPO7 (BioGRID) [PMID 29117863].
TRIM25 interacts with IQGAP1 (BioGRID) [PMID 29117863]; IQSEC1 (BioGRID) [PMID 29117863]; IRAK2 (BioGRID) [PMID 29117863]; IRF2 (IntAct/BioGRID) [PMID 30833792]; IRF2BP2 (BioGRID) [PMID 29117863]; IRF3 (BioGRID) [PMID 29117863]; IRS4 (IntAct) [PMID 22810585]; ISG15 (BioGRID) [PMID 17222803]; ISYNA1 (BioGRID) [PMID 29117863]; ITFG2 (BioGRID) [PMID 29117863]; ITGA6 (BioGRID) [PMID 29117863]; ITGAE (BioGRID) [PMID 29117863]; ITGAV (BioGRID) [PMID 29117863]; ITGB1BP1 (BioGRID) [PMID 29117863]; ITPK1 (BioGRID) [PMID 29117863]; ITPR1 (BioGRID) [PMID 29117863]; ITPR3 (BioGRID) [PMID 29117863]; ITPRIP (BioGRID) [PMID 29117863]; ITSN1 (BioGRID) [PMID 29117863]; IWS1 (BioGRID) [PMID 29117863]; JADE1 (BioGRID) [PMID 29117863]; JAG2 (BioGRID) [PMID 29117863]; JDP2 (BioGRID) [PMID 29117863]; JPH1 (BioGRID) [PMID 29117863]; JPX (BioGRID) [PMID 29117863].
TRIM25 interacts with JSRP1 (BioGRID) [PMID 29117863]; JUN (IntAct) [PMID 25609649]; JUP (BioGRID) [PMID 29117863]; KANK1 (BioGRID) [PMID 29117863]; KANSL1 (BioGRID) [PMID 29117863]; KANSL2 (BioGRID) [PMID 29117863]; KANSL3 (BioGRID) [PMID 29117863]; KAT6A (BioGRID) [PMID 29117863]; KAZN (BioGRID) [PMID 29117863]; KCMF1 (BioGRID) [PMID 29117863]; KCNG3 (BioGRID) [PMID 29117863]; KCNQ2 (BioGRID) [PMID 29117863]; KCTD20 (BioGRID) [PMID 29117863]; KCTD3 (BioGRID) [PMID 29117863]; KCTD6 (IntAct) [PMID 23853584]; KCTD7 (BioGRID) [PMID 29117863]; KDELR2 (BioGRID) [PMID 29117863]; KDM1A (BioGRID) [PMID 34529741]; KDM2A (BioGRID) [PMID 29117863]; KDM2B (BioGRID) [PMID 29117863]; KDM4B (BioGRID) [PMID 29117863]; KDM4C (BioGRID) [PMID 29117863]; KDM5A (BioGRID) [PMID 29117863]; KDM5B (BioGRID) [PMID 29117863]; KDM6B (BioGRID) [PMID 29117863].
TRIM25 interacts with KHDC4 (BioGRID) [PMID 29117863]; KHDRBS1 (IntAct/BioGRID) [PMID 22810585, 29117863]; KHDRBS3 (IntAct) [PMID 20064372]; KIAA1143 (IntAct) [PMID 20064372]; KIAA1191 (BioGRID) [PMID 29117863]; KIAA1549 (BioGRID) [PMID 29117863]; KIF13A (BioGRID) [PMID 29117863]; KIF1C (BioGRID) [PMID 29117863]; KIF21A (BioGRID) [PMID 29117863]; KIF5B (BioGRID) [PMID 24399297, 29117863]; KLC1 (BioGRID) [PMID 29117863]; KLF12 (BioGRID) [PMID 29117863]; KLF16 (BioGRID) [PMID 29117863]; KLF3 (BioGRID) [PMID 29117863]; KLF5 (BioGRID) [PMID 21542805, 22452784, 29117863]; KLF6 (BioGRID) [PMID 29117863]; KLHDC10 (BioGRID) [PMID 29117863]; KLHDC3 (BioGRID) [PMID 29117863]; KLHL15 (BioGRID) [PMID 29117863]; KLHL18 (BioGRID) [PMID 29117863]; KLHL23 (BioGRID) [PMID 29117863]; KLHL26 (BioGRID) [PMID 29117863]; KLHL29 (BioGRID) [PMID 29117863]; KMT2C (BioGRID) [PMID 29117863]; KMT2E (BioGRID) [PMID 26678539].
TRIM25 interacts with KNOP1 (BioGRID) [PMID 29117863]; KPNA2 (BioGRID) [PMID 29117863]; KPNA3 (IntAct) [PMID 20064372]; KRT18P11 (BioGRID) [PMID 29117863]; KRT18P15 (BioGRID) [PMID 29117863]; KRT8P34 (BioGRID) [PMID 29117863]; KRT8P39 (BioGRID) [PMID 29117863]; KRT8P48 (BioGRID) [PMID 29117863]; KTN1 (BioGRID) [PMID 29117863]; L1CAM (BioGRID) [PMID 29117863]; L3MBTL2 (BioGRID) [PMID 29117863]; LAMA5 (BioGRID) [PMID 29117863]; LANCL1 (BioGRID) [PMID 29117863]; LANCL1-AS1 (BioGRID) [PMID 29117863]; LARP1 (IntAct/BioGRID) [PMID 28169297, 29117863]; LARP4B (BioGRID) [PMID 29117863]; LARP4P (BioGRID) [PMID 29117863]; LASP1 (BioGRID) [PMID 29117863]; LAX1 (IntAct) [PMID 24515439]; LDHA (BioGRID) [PMID 29117863]; LDHB (IntAct/BioGRID) [PMID 22810585, 29117863]; LEMD3 (BioGRID) [PMID 29117863]; LGALS3BP (IntAct) [PMID 22810585]; LGALS7 (BioGRID) [PMID 29117863]; LGALS7B (BioGRID) [PMID 29117863].
TRIM25 interacts with LGALS9 (BioGRID) [PMID 31995728]; LGMN (BioGRID) [PMID 29117863]; LIFR (BioGRID) [PMID 29117863]; LIMCH1 (BioGRID) [PMID 29117863]; LIN28A (BioGRID) [PMID 25457611]; LINC00294 (BioGRID) [PMID 29117863]; LINC00324 (BioGRID) [PMID 29117863]; LINC01588 (BioGRID) [PMID 29117863]; LINC02693 (BioGRID) [PMID 29117863]; LINC03040 (BioGRID) [PMID 29117863]; LITAF (BioGRID) [PMID 29117863]; LIX1L (BioGRID) [PMID 26344197]; LMNA (BioGRID) [PMID 29117863]; LMNB2 (BioGRID) [PMID 29117863]; LMTK2 (BioGRID) [PMID 29117863]; LNX2 (IntAct/BioGRID) [PMID 20064372, 29117863]; LONP1 (BioGRID) [PMID 29117863]; LONP2 (BioGRID) [PMID 29117863]; LOXL2 (BioGRID) [PMID 29117863]; LPCAT1 (BioGRID) [PMID 29117863]; LPGAT1 (BioGRID) [PMID 29117863]; LPIN1 (BioGRID) [PMID 29117863]; LRBA (BioGRID) [PMID 29117863]; LRP1B (BioGRID) [PMID 29117863]; LRP5 (BioGRID) [PMID 29117863].
TRIM25 interacts with LRP8 (BioGRID) [PMID 29117863]; LRPAP1 (BioGRID) [PMID 29117863]; LRPPRC (BioGRID) [PMID 29117863]; LRRC31 (BioGRID) [PMID 33005030]; LRRC41 (BioGRID) [PMID 29117863]; LRRC61 (BioGRID) [PMID 29117863]; LRRC8D (BioGRID) [PMID 29117863]; LRRC8E (BioGRID) [PMID 29117863]; LRRCC1 (IntAct) [PMID 23853584]; LRRTM3 (BioGRID) [PMID 29117863]; LSM12 (BioGRID) [PMID 29117863]; LTB4R2 (BioGRID) [PMID 29117863]; LTBR (BioGRID) [PMID 29117863]; LTO1 (BioGRID) [PMID 29117863]; LTV1 (BioGRID) [PMID 29117863]; LUC7L2 (BioGRID) [PMID 29117863]; LUZP1 (BioGRID) [PMID 29117863]; LY6E (BioGRID) [PMID 29117863]; LYN (BioGRID) [PMID 29117863]; LYPLA1 (IntAct/BioGRID) [PMID 20064372, 29117863]; LYZ (BioGRID) [PMID 29117863]; MACROH2A1 (BioGRID) [PMID 29117863]; MAD2L2 (BioGRID) [PMID 29117863]; MAGEB2 (BioGRID) [PMID 29117863]; MAGED2 (BioGRID) [PMID 29117863].
TRIM25 interacts with MALAT1 (BioGRID) [PMID 29117863]; MALSU1 (BioGRID) [PMID 29117863]; MAN2A1 (BioGRID) [PMID 29117863]; MANBA (BioGRID) [PMID 29117863]; MAP2K1 (BioGRID) [PMID 29117863]; MAP2K2 (BioGRID) [PMID 29117863]; MAP2K3 (BioGRID) [PMID 29117863]; MAP2K4 (BioGRID) [PMID 29117863]; MAP2K5 (BioGRID) [PMID 29117863]; MAP3K13 (BioGRID) [PMID 31186535]; MAP3K2 (BioGRID) [PMID 29117863]; MAP3K7 (BioGRID) [PMID 32024699]; MAP4K4 (BioGRID) [PMID 29117863]; MAP7 (BioGRID) [PMID 29117863]; MAPK1 (IntAct/BioGRID) [PMID 29117863, 31980649]; MAPK12 (BioGRID) [PMID 29117863]; MAPK14 (BioGRID) [PMID 29117863]; MAPK6 (BioGRID) [PMID 29117863]; MAPK9 (IntAct/BioGRID) [PMID 20064372, 29117863]; MARCKS (IntAct) [PMID 22810585]; MARF1 (BioGRID) [PMID 29117863]; MARK3 (BioGRID) [PMID 29117863]; MARK4 (BioGRID) [PMID 29117863]; MAST3 (BioGRID) [PMID 29117863]; MAT2A (BioGRID) [PMID 29117863].
TRIM25 interacts with MATR3 (IntAct/BioGRID) [PMID 22810585, 29117863]; MAVS (BioGRID) [PMID 27992402, 28594325]; MAX (BIND/BioGRID) [PMID 12808131, 29117863]; MCCC2 (BioGRID) [PMID 29117863]; MCF2L (BioGRID) [PMID 29117863]; MCM2 (BioGRID) [PMID 25963833]; MCM4 (BioGRID) [PMID 29117863]; MCM7 (BioGRID) [PMID 29117863]; MCRIP2 (BioGRID) [PMID 29117863]; MCU (BioGRID) [PMID 29117863]; MDGA2 (BioGRID) [PMID 29117863]; MDH1 (BioGRID) [PMID 29117863]; MDH2 (IntAct/BioGRID) [PMID 22810585, 29117863]; MDM2 (BioGRID) [PMID 29117863]; MEAK7 (BioGRID) [PMID 29117863]; MED12 (BioGRID) [PMID 29117863]; MED12L (BioGRID) [PMID 29117863]; MED13 (BioGRID) [PMID 29117863]; MED13L (BioGRID) [PMID 29117863]; MED20 (IntAct/BioGRID) [PMID 25281560]; MED26 (BioGRID) [PMID 29117863]; MED29 (BioGRID) [PMID 29117863]; MED4 (IntAct/BioGRID) [PMID 25281560]; MEIS2 (IntAct/BioGRID) [PMID 20211142]; METAP1 (BioGRID) [PMID 29117863].
TRIM25 interacts with METAP2 (BioGRID) [PMID 29117863]; METRN (BioGRID) [PMID 29117863]; METTL8 (BioGRID) [PMID 29117863]; MFSD11 (BioGRID) [PMID 29117863]; MFSD14B (BioGRID) [PMID 29117863]; MGAT5 (BioGRID) [PMID 29117863]; MGST1 (BioGRID) [PMID 29117863]; MICA (BioGRID) [PMID 29117863]; MICAL3 (BioGRID) [PMID 29117863]; MICALL1 (BioGRID) [PMID 29117863]; MICB (BioGRID) [PMID 29117863]; MICOS10 (BioGRID) [PMID 29117863]; MICOS10-NBL1 (BioGRID) [PMID 29117863]; MIF (IntAct) [PMID 22810585]; MIF-AS1 (BioGRID) [PMID 29117863]; MINK1 (BioGRID) [PMID 29117863]; MIR1-1 (BioGRID) [PMID 28431233]; MIR1248 (BioGRID) [PMID 29117863]; MIR155 (BioGRID) [PMID 28431233]; MIR16-2 (BioGRID) [PMID 28431233]; MIR19B2 (BioGRID) [PMID 28431233]; MIR205 (BioGRID) [PMID 28431233]; MIR206 (BioGRID) [PMID 28431233]; MIR21 (BioGRID) [PMID 28431233]; MIR221 (BioGRID) [PMID 28431233].
TRIM25 interacts with MIR25 (BioGRID) [PMID 28431233]; MIR27A (BioGRID) [PMID 29117863]; MIR29A (BioGRID) [PMID 28431233]; MIR29B1 (BioGRID) [PMID 28431233]; MIR34A (BioGRID) [PMID 28431233]; MIR363 (BioGRID) [PMID 25457611, 28431233]; MIR3648-1 (BioGRID) [PMID 29117863]; MIR3648-2 (BioGRID) [PMID 29117863]; MIR4449 (BioGRID) [PMID 29117863]; MIR589 (BioGRID) [PMID 29117863]; MIR614 (BioGRID) [PMID 29117863]; MIR663A (BioGRID) [PMID 29117863]; MIR663AHG (BioGRID) [PMID 29117863]; MIR663B (BioGRID) [PMID 29117863]; MIR6775 (BioGRID) [PMID 29117863]; MIR7705 (BioGRID) [PMID 29117863]; MIR92A1 (BioGRID) [PMID 28431233]; MIR92A2 (BioGRID) [PMID 28431233]; MIR98 (BioGRID) [PMID 28431233]; MIRLET7A1 (BioGRID) [PMID 25457611, 29117863]; MIRLET7A3 (BioGRID) [PMID 28431233]; MIRLET7BHG (BioGRID) [PMID 29117863]; MISP (BioGRID) [PMID 29117863]; MITF (BioGRID) [PMID 29117863]; MKLN1 (BioGRID) [PMID 29117863].
TRIM25 interacts with MKNK1 (BioGRID) [PMID 29117863]; MKNK1-AS1 (BioGRID) [PMID 29117863]; MKNK2 (BioGRID) [PMID 29117863]; MKRN1 (BioGRID) [PMID 31640799]; MKRN2OS (BioGRID) [PMID 29117863]; MLEC (BioGRID) [PMID 29117863]; MLF2 (BioGRID) [PMID 29117863]; MLLT1 (BioGRID) [PMID 29117863]; MLST8 (BioGRID) [PMID 29117863]; MMACHC (BioGRID) [PMID 29117863]; MMP17 (BioGRID) [PMID 29117863]; MNX1 (BioGRID) [PMID 29117863]; MOB3C (BioGRID) [PMID 29117863]; MORC3 (BioGRID) [PMID 29117863]; MOV10 (IntAct) [PMID 22810585, 28169297]; MPC2 (BioGRID) [PMID 29117863]; MPP3 (BioGRID) [PMID 29117863]; MPRIP (BioGRID) [PMID 29117863]; MREG (BioGRID) [PMID 29117863]; MRI1 (BioGRID) [PMID 29117863]; MROH7-TTC4 (BioGRID) [PMID 29117863]; MRPL3 (BioGRID) [PMID 29117863]; MRPL37 (BioGRID) [PMID 29117863]; MRPL46 (BioGRID) [PMID 29117863]; MRPS11 (BioGRID) [PMID 29117863].
TRIM25 interacts with MRPS18A (BioGRID) [PMID 29117863]; MRPS25 (BioGRID) [PMID 29117863]; MRPS6 (BioGRID) [PMID 29117863]; MRTFA (BioGRID) [PMID 29117863]; MSH2 (BioGRID) [PMID 29117863]; MSH6 (BioGRID) [PMID 29117863]; MSL2 (BioGRID) [PMID 29117863]; MSLN (BioGRID) [PMID 29117863]; MSTO2P (BioGRID) [PMID 29117863]; MT-ND1 (BioGRID) [PMID 29117863]; MT-ND4 (BioGRID) [PMID 29117863]; MT-ND4L (BioGRID) [PMID 29117863]; MT-ND5 (BioGRID) [PMID 29117863]; MT-RNR1 (BioGRID) [PMID 29117863]; MT-RNR2 (BioGRID) [PMID 29117863]; MT-TE (BioGRID) [PMID 29117863]; MT-TV (BioGRID) [PMID 29117863]; MTA1 (BioGRID) [PMID 28861931, 29117863, 30118695]; MTAP (BioGRID) [PMID 29117863]; MTCL1 (BioGRID) [PMID 29117863]; MTCL2 (BioGRID) [PMID 29117863]; MTHFD1 (BioGRID) [PMID 29117863]; MTMR3 (BioGRID) [PMID 29117863]; MTMR4 (BioGRID) [PMID 29117863]; MTOR (BioGRID) [PMID 29117863].
TRIM25 interacts with MTRNR2L8 (BioGRID) [PMID 29117863]; MUC13 (BioGRID) [PMID 29117863]; MUC16 (BioGRID) [PMID 29117863]; MVD (BioGRID) [PMID 29117863]; MYADM (BioGRID) [PMID 29117863]; MYBBP1A (BioGRID) [PMID 29117863]; MYC (BIND/BioGRID) [PMID 12808131, 29117863, 29467282]; MYCBP2 (BioGRID) [PMID 29395067]; MYH10 (IntAct/BioGRID) [PMID 22810585, 29117863]; MYH14 (IntAct) [PMID 22810585]; MYH9 (IntAct/BioGRID) [PMID 22810585, 29117863]; MYL1 (BioGRID) [PMID 29117863]; MYL12B (BioGRID) [PMID 29117863]; MYL6 (IntAct/BioGRID) [PMID 22810585, 29117863]; MYO10 (BioGRID) [PMID 29117863]; MYO19 (BioGRID) [PMID 29117863]; MYO1C (IntAct) [PMID 22810585]; MYO1E (BioGRID) [PMID 29117863]; MYO5A (BioGRID) [PMID 29117863]; MYO5B (BioGRID) [PMID 29117863]; MYO5C (BioGRID) [PMID 29117863]; MYO9B (BioGRID) [PMID 29117863]; MYOF (BioGRID) [PMID 29117863]; MYPN (BioGRID) [PMID 29117863]; MZT2B (BioGRID) [PMID 29117863].
TRIM25 interacts with N4BP1 (BioGRID) [PMID 29395067]; NAA10 (BioGRID) [PMID 29117863]; NAA25 (BioGRID) [PMID 29117863]; NAA40 (BioGRID) [PMID 29117863, 33916271]; NAB1 (BioGRID) [PMID 29117863]; NACC1 (BioGRID) [PMID 29117863]; NACC2 (BioGRID) [PMID 29117863]; NAP1L1 (BioGRID) [PMID 29117863]; NAP1L4 (BioGRID) [PMID 29117863]; NAT10 (BioGRID) [PMID 29117863]; NAT9 (BioGRID) [PMID 29117863]; NBL1 (BioGRID) [PMID 29117863]; NBPF1 (BioGRID) [PMID 29117863]; NBPF19 (BioGRID) [PMID 29117863]; NBPF25P (BioGRID) [PMID 29117863]; NBPF26 (BioGRID) [PMID 29117863]; NBPF8 (IntAct) [PMID 22810585]; NCAPD2 (BioGRID) [PMID 29117863]; NCAPH (BioGRID) [PMID 29117863]; NCBP3 (BioGRID) [PMID 29117863]; NCL (BioGRID) [PMID 27049334]; NCOA2 (BioGRID) [PMID 29117863]; NCOR1 (BioGRID) [PMID 29117863]; NCOR2 (BioGRID) [PMID 29117863]; NDFIP2 (BioGRID) [PMID 29117863].
TRIM25 interacts with NDRG1 (BioGRID) [PMID 29117863]; NDRG3 (BioGRID) [PMID 29117863]; NDUFA13 (BioGRID) [PMID 29117863]; NDUFB9 (BioGRID) [PMID 29117863]; NDUFS1 (BioGRID) [PMID 29117863]; NDUFS7 (BioGRID) [PMID 29117863]; NDUFV1 (BioGRID) [PMID 29117863]; NEAT1 (BioGRID) [PMID 29117863]; NEDD4L (BioGRID) [PMID 29117863]; NEFH (IntAct) [PMID 22810585]; NEK7 (IntAct/BioGRID) [PMID 29117863, 32707033]; NELL1 (BioGRID) [PMID 29117863]; NETO2 (BioGRID) [PMID 29117863]; NFAT5 (BioGRID) [PMID 29117863]; NFIC (BioGRID) [PMID 29117863]; NFIX (BioGRID) [PMID 29117863]; NGRN (BioGRID) [PMID 29117863]; NHLRC4 (BioGRID) [PMID 29117863]; NHSL1 (BioGRID) [PMID 29117863]; NHSL3 (BioGRID) [PMID 29117863]; NIBAN2 (BioGRID) [PMID 29117863]; NIPBL (BioGRID) [PMID 29117863]; NISCH (IntAct) [PMID 22810585, 28169297]; NIT1 (BioGRID) [PMID 29117863]; NKRF (IntAct) [PMID 23853584].
TRIM25 interacts with NKTR (BioGRID) [PMID 29117863]; NKX2-3 (BioGRID) [PMID 29117863]; NLE1 (BioGRID) [PMID 29117863]; NLGN2 (BioGRID) [PMID 29117863]; NLRP1 (BioGRID) [PMID 29117863, 34313957]; NLRP12 (BioGRID) [PMID 30902577]; NMNAT1 (BioGRID) [PMID 29117863]; NMRAL1 (BioGRID) [PMID 29117863]; NNT (BioGRID) [PMID 29117863]; NOL10 (BioGRID) [PMID 29117863]; NOL4L (BioGRID) [PMID 29117863]; NOL9 (BioGRID) [PMID 29117863]; NONO (BioGRID) [PMID 29117863]; NOP16 (BioGRID) [PMID 29117863]; NOP53 (BioGRID) [PMID 29117863]; NOP56 (BioGRID) [PMID 29117863]; NOPCHAP1 (BioGRID) [PMID 29117863]; NOTCH1 (BioGRID) [PMID 29117863]; NOTCH2NLA (BioGRID) [PMID 29117863]; NPDC1 (BioGRID) [PMID 29117863]; NPEPL1 (BioGRID) [PMID 29117863]; NPEPPS (BioGRID) [PMID 29117863]; NPIPA1 (BioGRID) [PMID 29117863]; NPLOC4 (BioGRID) [PMID 29117863]; NPM1 (IntAct/BioGRID) [PMID 22810585, 29117863].
TRIM25 interacts with NPM3 (BioGRID) [PMID 29117863]; NPR3 (BioGRID) [PMID 29117863]; NPRL3 (BioGRID) [PMID 29117863]; NPTX1 (BioGRID) [PMID 29117863]; NQO1 (BioGRID) [PMID 29117863]; NR1D2 (BioGRID) [PMID 29117863]; NR2C2 (BioGRID) [PMID 29117863]; NR2F1-AS1 (BioGRID) [PMID 29117863]; NR2F2 (BioGRID) [PMID 29117863]; NRIP3 (BioGRID) [PMID 29117863]; NSD1 (BioGRID) [PMID 29117863]; NSD2 (BioGRID) [PMID 29117863]; NSUN5P2 (BioGRID) [PMID 29117863]; NT5C2 (BioGRID) [PMID 29117863]; NUB1 (BioGRID) [PMID 29117863]; NUBP2 (BioGRID) [PMID 29117863]; NUCB2 (BioGRID) [PMID 29117863]; NUDC (BioGRID) [PMID 29117863]; NUDCD3 (BioGRID) [PMID 29117863]; NUP107 (BioGRID) [PMID 29117863]; NUP155 (BioGRID) [PMID 29117863]; NUP188 (IntAct/BioGRID) [PMID 28169297, 29117863]; NUP205 (BioGRID) [PMID 29117863]; NUP88 (BioGRID) [PMID 29117863]; NUP98 (BioGRID) [PMID 29117863].
TRIM25 interacts with NUPR1 (BioGRID) [PMID 32780723]; NUTF2 (BioGRID) [PMID 29117863]; NUTM1 (BioGRID) [PMID 29117863]; NXN (BioGRID) [PMID 29117863]; NXPE3 (BioGRID) [PMID 29117863]; OAZ1 (BioGRID) [PMID 29117863]; OAZ2 (BioGRID) [PMID 29117863]; OGDH (BioGRID) [PMID 29117863]; OGFOD1 (BioGRID) [PMID 29117863]; OGT (BioGRID) [PMID 29117863]; OPHN1 (BioGRID) [PMID 29117863]; OPN3 (BioGRID) [PMID 29117863]; OR2A1-AS1 (BioGRID) [PMID 29117863]; OR2A4 (BioGRID) [PMID 33961781]; ORC5 (BioGRID) [PMID 29117863]; ORMDL2 (BioGRID) [PMID 29117863]; OSBP2 (BioGRID) [PMID 29117863]; OSBPL1A (BioGRID) [PMID 29117863]; OSMR (BioGRID) [PMID 29117863]; OTUB2 (BioGRID) [PMID 23105109]; OTUD3 (BioGRID) [PMID 29117863, 31266968]; OTUD5 (BioGRID) [PMID 29117863]; OTULINL (BioGRID) [PMID 29117863]; OVOL2 (BioGRID) [PMID 29117863]; OXA1L (BioGRID) [PMID 29117863].
TRIM25 interacts with OXER1 (BioGRID) [PMID 29117863]; P2RX5-TAX1BP3 (BioGRID) [PMID 29117863]; P2RY11 (BioGRID) [PMID 29117863]; P3H3 (BioGRID) [PMID 29117863]; P4HA1 (IntAct) [PMID 28169297]; P4HA3 (BioGRID) [PMID 29117863]; PABPC1 (IntAct/BioGRID) [PMID 22810585, 29117863]; PABPC1L (BioGRID) [PMID 29117863]; PABPC3 (BioGRID) [PMID 29117863]; PABPC4 (IntAct/BioGRID) [PMID 22810585, 29117863]; PABPN1 (IntAct/BioGRID) [PMID 22810585, 29117863]; PACSIN2 (BioGRID) [PMID 29117863]; PAFAH1B1 (BioGRID) [PMID 29117863]; PAICS (IntAct/BioGRID) [PMID 22810585, 29117863]; PAIP2 (BioGRID) [PMID 29117863]; PAK4 (IntAct) [PMID 29100370]; PALLD (BioGRID) [PMID 29117863, 35831314]; PALM (BioGRID) [PMID 29117863]; PAM16 (BioGRID) [PMID 29117863]; PANK2 (BioGRID) [PMID 29117863]; PAQR4 (BioGRID) [PMID 29117863]; PARD3 (BioGRID) [PMID 29117863]; PARD3B (BioGRID) [PMID 29117863]; PARP12 (BioGRID) [PMID 29117863]; PARP16 (BioGRID) [PMID 29117863].
TRIM25 interacts with PARP3 (BioGRID) [PMID 29117863]; PAX2 (IntAct/BioGRID) [PMID 25640309]; PBDC1 (BioGRID) [PMID 35831314]; PBRM1 (BioGRID) [PMID 28940253]; PCBP1 (IntAct/BioGRID) [PMID 22810585, 28963376]; PCBP2 (IntAct) [PMID 22810585]; PCBP3 (IntAct) [PMID 22810585]; PCCB (BioGRID) [PMID 29117863]; PCDH11X (BioGRID) [PMID 29117863]; PCGF3 (BioGRID) [PMID 29117863]; PCGF6 (BioGRID) [PMID 29117863]; PCID2 (IntAct/BioGRID) [PMID 22810585, 29117863]; PCMT1 (BioGRID) [PMID 29117863]; PCNA (BioGRID) [PMID 24768535]; PCNX3 (BioGRID) [PMID 29117863]; PCSK9 (BioGRID) [PMID 29117863]; PDAP1 (BioGRID) [PMID 29117863]; PDCD6 (BioGRID) [PMID 29117863]; PDE3A (BioGRID) [PMID 29117863]; PDE4A (BioGRID) [PMID 29117863]; PDE4D (BioGRID) [PMID 29117863]; PDE8A (BioGRID) [PMID 29117863]; PDHA1 (BioGRID) [PMID 29117863]; PDIA3 (BioGRID) [PMID 35831314]; PDIA4 (BioGRID) [PMID 29117863].
TRIM25 interacts with PDIA6 (BioGRID) [PMID 29117863]; PDLIM5 (BioGRID) [PMID 32737199]; PDPR (BioGRID) [PMID 29117863]; PDS5A (BioGRID) [PMID 29117863]; PDS5B (BioGRID) [PMID 29117863]; PDXDC1 (BioGRID) [PMID 29117863]; PEDS1 (BioGRID) [PMID 29117863]; PEDS1-UBE2V1 (BioGRID) [PMID 29117863]; PELP1 (BioGRID) [PMID 29117863]; PER1 (BioGRID) [PMID 29117863]; PERP (BioGRID) [PMID 29117863]; PEX10 (BioGRID) [PMID 29117863]; PFAS (BioGRID) [PMID 29117863]; PFKFB2 (BioGRID) [PMID 29117863]; PFKFB3 (BioGRID) [PMID 29117863]; PFKM (BioGRID) [PMID 26344197]; PFKP (BioGRID) [PMID 29117863]; PFN1 (IntAct/BioGRID) [PMID 22810585, 29117863]; PFN2 (IntAct/BioGRID) [PMID 28169297, 29117863]; PGAM1 (IntAct/BioGRID) [PMID 22810585, 29117863]; PGAM1P5 (BioGRID) [PMID 29117863]; PGAM2 (IntAct/BioGRID) [PMID 22810585, 29117863]; PGAM4 (IntAct) [PMID 22810585]; PGAM5 (BioGRID) [PMID 29117863]; PGK1 (IntAct/BioGRID) [PMID 22810585, 29117863].
TRIM25 interacts with PGRMC1 (BioGRID) [PMID 29117863]; PHACTR1 (BioGRID) [PMID 29117863]; PHACTR2 (BioGRID) [PMID 29117863]; PHACTR4 (BioGRID) [PMID 29117863]; PHB1 (BioGRID) [PMID 27025967]; PHC3 (BioGRID) [PMID 29117863]; PHF20 (BioGRID) [PMID 29117863]; PHF3 (BioGRID) [PMID 29117863]; PHF8 (BioGRID) [PMID 29117863]; PHGDH (BioGRID) [PMID 29117863]; PHKA2 (BioGRID) [PMID 29117863]; PHLPP1 (BioGRID) [PMID 29117863]; PHTF1 (BioGRID) [PMID 29117863]; PHTF2 (BioGRID) [PMID 29117863]; PI4K2B (BioGRID) [PMID 29117863]; PI4KA (BioGRID) [PMID 29117863]; PIAS3 (IntAct) [PMID 23853584]; PICALM (BioGRID) [PMID 26344197]; PID1 (BioGRID) [PMID 29117863]; PIEZO1 (BioGRID) [PMID 29117863]; PIGQ (BioGRID) [PMID 29117863]; PIGT (BioGRID) [PMID 29117863]; PIK3C2A (BioGRID) [PMID 29117863]; PIK3C2B (BioGRID) [PMID 29117863]; PIK3CA (IntAct) [PMID 22810585, 28169297].
TRIM25 interacts with PIK3CB (IntAct) [PMID 22810585]; PIK3R1 (IntAct/BioGRID) [PMID 22810585, 23853584, 28169297, 35871160]; PIK3R2 (IntAct) [PMID 16963558, 22810585, 23853584, 28169297]; PIK3R3 (IntAct) [PMID 22810585, 28169297]; PIKFYVE (BioGRID) [PMID 29117863]; PIP5K1A (BioGRID) [PMID 29117863]; PIPSL (BioGRID) [PMID 33961781]; PITPNM1 (BioGRID) [PMID 29117863]; PITX2 (IntAct/BioGRID) [PMID 16884686, 20211142]; PKDCC (BioGRID) [PMID 29117863]; PKHD1 (BioGRID) [PMID 29117863]; PKM (BioGRID) [PMID 29117863]; PKMYT1 (BioGRID) [PMID 29117863]; PKP3 (BioGRID) [PMID 29117863]; PKP4 (BioGRID) [PMID 29117863]; PLA2G12A (BioGRID) [PMID 29117863]; PLA2G15 (BioGRID) [PMID 29117863]; PLA2G4A (BioGRID) [PMID 29117863]; PLAAT4 (BioGRID) [PMID 18948594]; PLAGL1 (BioGRID) [PMID 29117863]; PLBD2 (BioGRID) [PMID 29117863]; PLCG2 (BioGRID) [PMID 29117863]; PLEKHA2 (BioGRID) [PMID 29117863]; PLEKHA4 (BioGRID) [PMID 31091453]; PLEKHA6 (BioGRID) [PMID 29117863].
TRIM25 interacts with PLEKHB2 (BioGRID) [PMID 29117863]; PLK1 (BioGRID) [PMID 29117863]; PLOD3 (BioGRID) [PMID 29117863]; PLP2 (BioGRID) [PMID 29117863]; PLPP2 (BioGRID) [PMID 29117863]; PLS1 (BioGRID) [PMID 29117863]; PLXNA2 (BioGRID) [PMID 29117863]; PLXNB2 (BioGRID) [PMID 29117863]; PLXND1 (BioGRID) [PMID 29117863]; PMEPA1 (BioGRID) [PMID 29117863]; PMF1 (BioGRID) [PMID 29117863]; PMF1-BGLAP (BioGRID) [PMID 29117863]; PML (BioGRID) [PMID 29117863]; PMM2 (BioGRID) [PMID 29117863]; PMPCB (BioGRID) [PMID 29117863]; PNKP (BioGRID) [PMID 29117863]; PNPLA2 (BioGRID) [PMID 29117863]; POLA1 (BioGRID) [PMID 29117863]; POLD2 (BioGRID) [PMID 29117863]; POLR1B (BioGRID) [PMID 29117863]; POLR1D (BioGRID) [PMID 29117863]; POLR2B (BioGRID) [PMID 29117863]; POLR2L (BioGRID) [PMID 29117863]; POLR3E (BioGRID) [PMID 29117863]; POLR3F (IntAct) [PMID 23853584].
TRIM25 interacts with POM121 (IntAct/BioGRID) [PMID 23853584, 29117863]; POM121C (BioGRID) [PMID 29117863]; POMGNT2 (BioGRID) [PMID 29117863]; PON2 (BioGRID) [PMID 29117863]; POTEF (BioGRID) [PMID 29117863]; POU2F1 (BioGRID) [PMID 29117863]; PPAN (BioGRID) [PMID 29117863]; PPAN-P2RY11 (BioGRID) [PMID 29117863]; PPARD (BioGRID) [PMID 29117863]; PPARGC1B (BioGRID) [PMID 29117863]; PPFIA1 (BioGRID) [PMID 29117863]; PPFIA3 (BioGRID) [PMID 29117863]; PPIA (IntAct/BioGRID) [PMID 22810585, 29117863]; PPIP5K1 (BioGRID) [PMID 29117863]; PPME1 (BioGRID) [PMID 29117863]; PPP1CA (IntAct/BioGRID) [PMID 22810585, 29117863]; PPP1CB (IntAct/BioGRID) [PMID 22810585, 29117863]; PPP1CC (IntAct/BioGRID) [PMID 22810585, 29117863]; PPP1R13B (BioGRID) [PMID 29117863]; PPP1R13L (BioGRID) [PMID 29117863]; PPP1R14BP3 (BioGRID) [PMID 29117863]; PPP1R16B (BioGRID) [PMID 29117863]; PPP1R9B (BioGRID) [PMID 29117863]; PPP2CA (BioGRID) [PMID 29117863]; PPP2CB (BioGRID) [PMID 29117863].
TRIM25 interacts with PPP2R1A (BioGRID) [PMID 29117863]; PPP2R1B (BioGRID) [PMID 29117863]; PPP2R2B (BioGRID) [PMID 29117863, 33961781]; PPP2R5A (BioGRID) [PMID 29117863]; PPP2R5C (BioGRID) [PMID 29117863]; PPP2R5E (BioGRID) [PMID 29117863]; PPP3CB-AS1 (BioGRID) [PMID 29117863]; PPP3R1 (BioGRID) [PMID 29117863]; PPP4R1 (BioGRID) [PMID 29117863]; PPP4R2 (BioGRID) [PMID 29117863]; PPP5C (BioGRID) [PMID 29117863]; PPP6R2 (BioGRID) [PMID 29117863]; PPP6R3 (BioGRID) [PMID 29117863]; PPT2-EGFL8 (BioGRID) [PMID 29117863]; PRC1 (BioGRID) [PMID 29117863]; PRC1-AS1 (BioGRID) [PMID 29117863]; PRCC (BioGRID) [PMID 29117863]; PRDX1 (BioGRID) [PMID 29117863]; PRDX2 (BioGRID) [PMID 29117863]; PRDX4 (BioGRID) [PMID 29117863]; PRDX6 (IntAct) [PMID 22810585]; PRG4 (BioGRID) [PMID 29117863]; PRICKLE3 (BioGRID) [PMID 29117863]; PRKACB (BioGRID) [PMID 29117863]; PRKAR1B (BioGRID) [PMID 29117863].
TRIM25 interacts with PRKAR2B (BioGRID) [PMID 29117863]; PRKCI (BioGRID) [PMID 29117863]; PRKCSH (BioGRID) [PMID 29117863]; PRKD3 (BioGRID) [PMID 29117863]; PRKDC (BioGRID) [PMID 29117863]; PRKN (BioGRID) [PMID 35256949, 35509820]; PRKRA (IntAct) [PMID 20064372, 22810585, 23853584]; PRKRIP1 (BioGRID) [PMID 29117863]; PRMT1 (BioGRID) [PMID 29117863]; PRMT3 (BioGRID) [PMID 29117863]; PRPF19 (BioGRID) [PMID 29117863, 32460013]; PRPF31 (BioGRID) [PMID 29117863]; PRPF6 (BioGRID) [PMID 29117863]; PRPF8 (BioGRID) [PMID 29117863]; PRR14L (BioGRID) [PMID 29117863]; PRR35 (BioGRID) [PMID 29117863]; PRRC2C (BioGRID) [PMID 29117863, 35831314]; PSMA3 (BioGRID) [PMID 29117863]; PSMA4 (BioGRID) [PMID 35831314]; PSMA5 (BioGRID) [PMID 29117863]; PSMB7 (BioGRID) [PMID 29117863]; PSMC3IP (BioGRID) [PMID 29117863]; PSMC5 (BioGRID) [PMID 29117863]; PSMD1 (BioGRID) [PMID 29117863]; PSMD10 (BioGRID) [PMID 29117863].
TRIM25 interacts with PSMD2 (BioGRID) [PMID 29117863]; PSMD8 (BioGRID) [PMID 29117863]; PSME3 (BioGRID) [PMID 29117863]; PSMG3 (BioGRID) [PMID 29117863]; PSPH (BioGRID) [PMID 29117863]; PSTPIP2 (BioGRID) [PMID 29117863]; PTBP1 (IntAct/BioGRID) [PMID 22810585, 29117863]; PTCH2 (BioGRID) [PMID 29117863]; PTDSS1 (BioGRID) [PMID 29117863]; PTDSS2 (BioGRID) [PMID 29117863]; PTEN (BioGRID) [PMID 32196840, 33931764, 34416231]; PTGES3 (BioGRID) [PMID 29117863]; PTK2 (BioGRID) [PMID 29117863]; PTK6 (BioGRID) [PMID 29117863]; PTMA (IntAct/BioGRID) [PMID 22810585, 29117863]; PTMS (BioGRID) [PMID 29117863]; PTP4A2 (BioGRID) [PMID 29117863]; PTPA (BioGRID) [PMID 29117863]; PTPN11 (BioGRID) [PMID 29117863]; PTPN12 (BioGRID) [PMID 29117863]; PTPN3 (BioGRID) [PMID 28675297, 29117863]; PTPRD (BioGRID) [PMID 29117863]; PTPRF (BioGRID) [PMID 29117863]; PTPRJ (IntAct/BioGRID) [PMID 25640309, 29117863]; PTPRM (BioGRID) [PMID 29117863].
TRIM25 interacts with PTPRS (BioGRID) [PMID 29117863]; PTTG1IP (BioGRID) [PMID 29117863]; PUM1 (BioGRID) [PMID 29117863]; PUM2 (BioGRID) [PMID 29117863]; PUS7 (BioGRID) [PMID 29117863]; PVR (BioGRID) [PMID 29117863]; PVT1 (BioGRID) [PMID 29117863]; PWWP2A (BioGRID) [PMID 29117863]; PXN-AS1 (BioGRID) [PMID 29117863]; PYGB (BioGRID) [PMID 35831314]; QPCTL (BioGRID) [PMID 29117863]; QSOX1 (BioGRID) [PMID 29117863]; QSOX2 (BioGRID) [PMID 29117863]; R3HDM1 (BioGRID) [PMID 29117863]; RAB10 (BioGRID) [PMID 29117863]; RAB11FIP1 (BioGRID) [PMID 29117863]; RAB11FIP3 (BioGRID) [PMID 29117863]; RAB11FIP5 (BioGRID) [PMID 29117863]; RAB13 (BioGRID) [PMID 29117863]; RAB21 (BioGRID) [PMID 29117863]; RAB2A (BioGRID) [PMID 29117863]; RAB31 (BioGRID) [PMID 29117863]; RAB3GAP1 (BioGRID) [PMID 29117863]; RAB3GAP2 (BioGRID) [PMID 29117863]; RAB4B-EGLN2 (BioGRID) [PMID 29117863].
TRIM25 interacts with RAB5B (BioGRID) [PMID 29117863]; RAB5IF (BioGRID) [PMID 29117863]; RAB6A (BioGRID) [PMID 29117863]; RAB7A (BioGRID) [PMID 29117863]; RAB8A (IntAct) [PMID 24515439]; RABEP1 (BioGRID) [PMID 29117863]; RABEP2 (BioGRID) [PMID 29117863]; RABGEF1 (BioGRID) [PMID 29117863]; RAD23A (BioGRID) [PMID 29117863]; RAD23B (BioGRID) [PMID 29117863]; RAD51C (BioGRID) [PMID 29117863]; RAD9A (BioGRID) [PMID 29117863]; RAF1 (BioGRID) [PMID 29117863, 36244648]; RAI14 (BioGRID) [PMID 29117863]; RALA (BioGRID) [PMID 29117863]; RALB (BioGRID) [PMID 29117863]; RALGDS (BioGRID) [PMID 29117863]; RALY (IntAct/BioGRID) [PMID 22810585, 29117863]; RALY-AS1 (BioGRID) [PMID 29117863]; RANBP1 (BioGRID) [PMID 29117863]; RANGAP1 (BioGRID) [PMID 29117863]; RAP1A (BioGRID) [PMID 29117863]; RAP1B (BioGRID) [PMID 29117863]; RAP1GAP2 (BioGRID) [PMID 29117863]; RAP1GDS1 (BioGRID) [PMID 29117863].
TRIM25 interacts with RAPGEF2 (BioGRID) [PMID 29117863]; RAPGEF6 (BioGRID) [PMID 29117863]; RAPH1 (BioGRID) [PMID 29117863]; RARA (IntAct/BioGRID) [PMID 25303530, 29117863]; RARS1 (BioGRID) [PMID 29117863]; RASAL2 (BioGRID) [PMID 29117863]; RASGEF1C (BioGRID) [PMID 29117863]; RASL10B (BioGRID) [PMID 29117863]; RAX (BioGRID) [PMID 29117863]; RB1CC1 (BioGRID) [PMID 29117863]; RBAK (BioGRID) [PMID 29117863]; RBAK-RBAKDN (BioGRID) [PMID 29117863]; RBBP4 (BioGRID) [PMID 29117863]; RBCK1 (BioGRID) [PMID 21292167]; RBFOX2 (BioGRID) [PMID 29117863]; RBM12 (BioGRID) [PMID 29117863]; RBM15 (BioGRID) [PMID 29117863]; RBM19 (BioGRID) [PMID 29117863]; RBM27 (BioGRID) [PMID 29117863]; RBM33 (BioGRID) [PMID 29117863]; RBM39 (BioGRID) [PMID 29117863, 31289203]; RBM47 (BioGRID) [PMID 29117863]; RBM6 (BioGRID) [PMID 29117863]; RBMX (IntAct/BioGRID) [PMID 22810585, 29117863]; RBPJ (BioGRID) [PMID 35701858].
TRIM25 interacts with RBSN (BioGRID) [PMID 29117863]; RC3H1 (BioGRID) [PMID 29117863]; RC3H2 (BioGRID) [PMID 29117863]; RCAN1 (BioGRID) [PMID 29117863]; RCC1 (BioGRID) [PMID 29117863]; RCC2 (BioGRID) [PMID 29117863]; RCL1 (BioGRID) [PMID 29117863]; RCOR1 (BioGRID) [PMID 29117863]; RDX (BioGRID) [PMID 29117863]; REG3G (BioGRID) [PMID 29117863]; RELL1 (BioGRID) [PMID 29117863]; RELN (BioGRID) [PMID 29117863]; RER1 (BioGRID) [PMID 29117863]; RERE (BioGRID) [PMID 29117863]; RET (BioGRID) [PMID 29117863]; RETREG2 (BioGRID) [PMID 29117863]; RFC2 (BioGRID) [PMID 29117863]; RFFL (BioGRID) [PMID 29117863, 30659120]; RGPD5 (BioGRID) [PMID 29117863]; RGPD6 (BioGRID) [PMID 29117863]; RHEB (BioGRID) [PMID 29117863]; RHOBTB2 (BioGRID) [PMID 29117863]; RHOBTB3 (BioGRID) [PMID 29117863]; RHOD (BioGRID) [PMID 29117863]; RHOF (BioGRID) [PMID 29117863].
TRIM25 interacts with RHOG (BioGRID) [PMID 29117863]; RHOT2 (BioGRID) [PMID 29117863]; RHPN2 (BioGRID) [PMID 29117863]; RIC1 (BioGRID) [PMID 29117863]; RICTOR (BioGRID) [PMID 29117863]; RIGI (IntAct/BioGRID) [PMID 17392790, 19484123, 19675569, 20071582, 20406818, 20818395 and 29 more]; RILP (BioGRID) [PMID 33961781]; RIOK1 (BioGRID) [PMID 21081503]; RIPK3 (BioGRID) [PMID 33953350]; RIPK4 (BioGRID) [PMID 36358656]; RIPOR1 (BioGRID) [PMID 29117863]; RITA1 (BioGRID) [PMID 35701858]; RMND5B (BioGRID) [PMID 29117863]; RN7SK (BioGRID) [PMID 29117863]; RN7SL2 (BioGRID) [PMID 29117863]; RN7SL3 (BioGRID) [PMID 29117863]; RN7SL4P (BioGRID) [PMID 29117863]; RN7SL5P (BioGRID) [PMID 29117863]; RNA5S1 (BioGRID) [PMID 29117863]; RNA5S10 (BioGRID) [PMID 29117863]; RNA5S11 (BioGRID) [PMID 29117863]; RNA5S12 (BioGRID) [PMID 29117863]; RNA5S13 (BioGRID) [PMID 29117863]; RNA5S15 (BioGRID) [PMID 29117863]; RNA5S16 (BioGRID) [PMID 29117863].